# aspirin-induced respiratory disease

Organism: Drosophila melanogaster
Source: Alliance of Genome Resources disease annotations
Evidence codes: IEA electronic annotation

An intrinsic asthma that is characterized by severe and prolonged airway obstruction after the ingestion of aspirin or other non-steroidal anti-inflammatory drugs.

Associated genes (3):
- CG32354 (uncharacterized protein): implicated via orthology, IEA based on SPINK5 (Hsa)
- CG7497 (uncharacterized protein): implicated via orthology, IEA based on PTGDR (Hsa), PTGER2 (Hsa), PTGER3 (Hsa), PTGER4 (Hsa), PTGFR; IEA based on TBXA2R (Hsa) | marker via orthology, IEA based on PTGER2 (Hsa), PTGER4 (Hsa)
- Hsc70-1 (Heat shock protein 70 cognate 1): implicated via orthology, IEA based on HSPA1B (Hsa)

Further genes annotated to more specific terms (1):
- Nos (Nitric oxide synthase)

Identifier: DOID:0080822
Synonyms: AERD; aspirin exacerbated respiratory disease; aspirin-induced asthma; Aspirin Induced Asthmas; Aspirin Induced Asthma Syndrome; Aspirin-Induced Asthma Syndromes
Parent terms: is a drug allergy; is a intrinsic asthma
Child terms with annotated genes: asthma, nasal polyps, and aspirin intolerance (2)
